# PD180292

Organism: Homo sapiens
Source: Probes & Drugs

Targets (15):
- TUBA1A (tubulin alpha 1a): biochemical pActivity 5.8
- TUBA1B (tubulin alpha 1b): biochemical pActivity 5.8
- TUBA1C (tubulin alpha 1c): biochemical pActivity 5.8
- TUBA3C (tubulin alpha 3c): biochemical pActivity 5.8
- TUBA3E (tubulin alpha 3e): biochemical pActivity 5.8
- TUBA4A (tubulin alpha 4a): biochemical pActivity 5.8
- TUBB (tubulin beta class I): biochemical pActivity 5.8
- TUBB1 (tubulin beta 1 class VI): biochemical pActivity 5.8
- TUBB2A (tubulin beta 2A class IIa): biochemical pActivity 5.8
- TUBB2B (tubulin beta 2B class IIb): biochemical pActivity 5.96
- TUBB3 (tubulin beta 3 class III): biochemical pActivity 5.8
- TUBB4A (tubulin beta 4A class IVa): biochemical pActivity 5.8
- TUBB4B (tubulin beta 4B class IVb): biochemical pActivity 5.8
- TUBB6 (tubulin beta 6 class V): biochemical pActivity 5.8
- TUBB8 (tubulin beta 8 class VIII): biochemical pActivity 5.8
